Organism: Homo sapiens
Source: DisGeNET, all sources
Class: Disease or Syndrome

Score 0.1 to 0.3 (36):
ADA, ARSB, CREBBP, EP300, FGFR2, GALNS, GLB1, GNS, GUSB, IL7R, JAK3, KCNMA1, LEP, LEPR, CIITA, NAGLU, PNP, PLG, PRPS1, RFX5, RFXAP, SCN2A, SGSH, STAT1, WAS,
CXCR4, OFD1, RFXANK, KATNIP, ADNP, COG4, TBC1D24, DCLRE1C, HPS6, HGSNAT, KCNMA1-AS1

Score below 0.1, mostly text-mined (16):
CD14, CTAA1, DEFA1, MTOR, GPT, LNPEP, SERPINB6, TAS2R38, SIGLEC1, HACD1, CAP1, SORBS1, BRD4, GER, HNP1, DEFA1B

Disease: Recurrent upper respiratory tract infection
UMLS: C0581381
